Organism: Homo sapiens
Source: Enrichr library lncHUB lncRNA Co-Expression
Set type: genes whose expression correlates most with the named gene across public RNA-seq samples
Resource: https://amp.pharm.mssm.edu/lnchub/

Genes (100):
- CFAP107 (cilia and flagella associated protein 107)
- CLXN (calaxin)
- LRRC18 (leucine rich repeat containing 18)
- CFAP141 (cilia and flagella associated protein 141)
- CFAP77 (cilia and flagella associated protein 77)
- DNAAF8 (dynein axonemal assembly factor 8)
- CFAP100 (cilia and flagella associated protein 100)
- CDC20B (cell division cycle 20B)
- FOXN4 (forkhead box N4)
- CFAP184 (cilia and flagella associated protein 184)
- FOXJ1 (forkhead box J1)
- RSPH1 (radial spoke head component 1)
- LRRC23 (leucine rich repeat containing 23)
- ETDA (embryonic testis differentiation homolog A)
- CABCOCO1 (ciliary associated calcium binding coiled-coil 1)
- DNAAF4 (dynein axonemal assembly factor 4)
- TUBA4B (tubulin alpha 4b)
- CDHR4 (cadherin related family member 4)
- LRRC71 (leucine rich repeat containing 71)
- ANKRD66 (ankyrin repeat domain 66)
- OSCP1 (organic solute carrier partner 1)
- AKAP14 (A-kinase anchoring protein 14)
- CAPSL (calcyphosine like)
- LRRC46 (leucine rich repeat containing 46)
- LRRC43 (leucine rich repeat containing 43)
- CFAP299 (cilia and flagella associated protein 299)
- CCNO (cyclin O)
- DYDC1 (DPY30 domain containing 1)
- MORN2 (MORN repeat containing 2)
- MBD3L1 (methyl-CpG binding domain protein 3 like 1)
- ETDB (embryonic testis differentiation homolog B)
- CFAP300 (cilia and flagella associated protein 300)
- ZNF474 (zinc finger protein 474)
- FAM81B (family with sequence similarity 81 member B)
- SPMIP6 (sperm microtubule inner protein 6)
- CFAP144 (cilia and flagella associated protein 144)
- APOBEC4 (apolipoprotein B mRNA editing enzyme catalytic polypeptide like 4)
- WDR38 (WD repeat domain 38)
- BMP15 (bone morphogenetic protein 15)
- NME9 (NME/NM23 family member 9)
- WDR93 (WD repeat domain 93)
- C6orf118 (chromosome 6 open reading frame 118)
- FAM216B (family with sequence similarity 216 member B)
- CIMIP1 (ciliary microtubule inner protein 1)
- ODAD1 (outer dynein arm docking complex subunit 1)
- TMEM231 (transmembrane protein 231)
- DRC1 (dynein regulatory complex subunit 1)
- SPATA17 (spermatogenesis associated 17)
- CFAP99 (cilia and flagella associated protein 99)
- RSPH4A (radial spoke head component 4A)
- DYNLRB2 (dynein light chain roadblock-type 2)
- CFAP126 (cilia and flagella associated protein 126)
- RIBC1 (RIB43A domain with coiled-coils 1)
- ZBBX (zinc finger B-box domain containing)
- CIMAP3 (ciliary microtubule associated protein 3)
- ROPN1L (rhophilin associated tail protein 1 like)
- C11orf97 (chromosome 11 open reading frame 97)
- ZMYND10 (zinc finger MYND-type containing 10)
- DNALI1 (dynein axonemal light intermediate chain 1)
- C11orf16 (chromosome 11 open reading frame 16)
- CFAP161 (cilia and flagella associated protein 161)
- CROCC2 (ciliary rootlet coiled-coil, rootletin family member 2)
- CFAP90 (cilia and flagella associated protein 90)
- HOATZ (HOATZ cilia and flagella associated protein)
- SPA17 (sperm autoantigenic protein 17)
- STOML3 (stomatin like 3)
- CFAP43 (cilia and flagella associated protein 43)
- DYDC2 (DPY30 domain containing 2)
- CFAP276 (cilia and flagella associated protein 276)
- CFAP206 (cilia and flagella associated protein 206)
- ENKUR (enkurin, TRPC channel interacting protein)
- CIBAR2 (CBY1 interacting BAR domain containing 2)
- CFAP45 (cilia and flagella associated protein 45)
- DRC2 (dynein regulatory complex subunit 2)
- PIERCE1 (piercer of microtubule wall 1)
- ARMC3 (armadillo repeat containing 3)
- TEKT2 (tektin 2)
- GAS2L2 (growth arrest specific 2 like 2)
- CIMIP6 (ciliary microtubule inner protein 6)
- CFAP57 (cilia and flagella associated protein 57)
- ENO4 (enolase 4)
- TEKT4 (tektin 4)
- TEKT1 (tektin 1)
- DNAAF3 (dynein axonemal assembly factor 3)
- MORN5 (MORN repeat containing 5)
- CFAP210 (cilia and flagella associated protein 210)
- SPAG8 (sperm associated antigen 8)
- SAXO4 (stabilizer of axonemal microtubules 4)
- MAP3K19 (mitogen-activated protein kinase kinase kinase 19)
- CFAP53 (cilia and flagella associated protein 53)
- DRC7 (dynein regulatory complex subunit 7)
- LRRC10B (leucine rich repeat containing 10B)
- DNAI1 (dynein axonemal intermediate chain 1)
- PPIL6 (peptidylprolyl isomerase like 6)
- TPPP3 (tubulin polymerization promoting protein family member 3)
- DNAAF6 (dynein axonemal assembly factor 6)
- CATSPERD (catsper channel auxiliary subunit delta)
- CFAP263 (cilia and flagella associated protein 263)
- SPEF1 (sperm flagellar and cilia associated 1)
- CFAP97D2 (CFAP97 domain containing 2)

Set: LINC02730
